AC010504.2
Homo sapiens, miEAA, NPInter mature

microRNAs (4):
- hsa-miR-184
- hsa-miR-214-5p
- hsa-miR-486-3p
- hsa-miR-532-3p
